# ZBTB33 (zinc finger and BTB domain containing 33)

Organism: Homo sapiens
Source: ChEA3, ReMap ChIP-seq library
Content: genes near the strongest ChIP-seq peaks of the factor, merged over experiments

Putative targets (1453):
H3C2, H2AC4, H4C2, H2BC3, H3C3, H3C4, H2AC7, H2BC7, H4C5, H4C4, H4C1, H3C1, MALAT1, H2BC8, H2AC8, H1-1, H1-2, H3C6, NEAT1, H2BC6, H4C11, H2BC14, H2AC14, H4C12, H3C10,
H2BC5, H1-3, H2AC13, H2BC13, H1-4, H2BC15, H2AC15, MIR3687-2, MIR3648-2, PLEKHG2, MIR4530, H4C6, ZFP36, MT-TR, MT-ND3, MT-ND4L, MT-TG, MT-ND4, MT-CO3, H2AC6, MT-TH, MT-TS2, MT-TL2, H2BC4, MT-ND5,
MT-ATP6, MT-ATP8, MT-TK, MT-CO2, MT-TD, MT-TS1, MT-CO1, MT-TY, MT-TC, MT-TN, MT-TA, MT-TW, MT-ND2, MT-TM, MT-TQ, MT-ND6, MT-TI, MT-TE, MT-CYB, H3C11, H4C13, MT-ND1, MT-TL1, H3C12, H2AC17,
H4C7, H2BC17, H1-5, MT-TT, MT-TP, H3C7, MT-RNR2, MT-TV, H2AC16, H2BC9, MIR21, MT-RNR1, MT-TF, H2AC11, H2BC11, H4C9, RNU6-450P, RNU7-26P, H3C8, H2BC10, CIRBP, MIR612, CD151, POLR2L, TSPAN4,
SCYL1, H2BC12, H2AC12, CIRBP-AS1, MIR3143, H4C8, MIDN, RPS2, SNHG9, SNORA78, ARHGDIA, CRACR2B, RNF151, SNORA64, SNORA10, ENO3, CDC25B, CENPB, P4HB, DALRD3, MIR191, TBL3, NDUFAF3, PFN1, MIR425,
P2RY11, ID1, MIR4638, TRIM41, MIR3193, SNORD105B, RPS16, FAM174C, SNORD105, NDUFB10, SUPT5H, SLC25A11, RNF167, SPEF1, NEK8, PPAN, PPAN-P2RY11, H1-6, SNORD4B, SNORD42A, RPL13A, CCDC85B, SNORD4A, PNPLA2, TLCD1,
CYC1, MIR6775, FLOT1, IER3-AS1, FIBP, IER2, STX10, SNORD32A, SNORD42B, FLT3LG, ATP5F1D, IER3, SNORD33, RPL3L, H4C3, SNORD34, SNORD35A, EIF3G, RPL23A, GSK3A, IMPDH2, H2AC20, MED29, H2BC21, SNORA73B,
KDM6B, BOLA1, PAF1, H2AC21, CSKMT, SNORA57, C11orf98, MAF1, CDC7, RAB34, FOSL1, SNORD96A, SNORA73A, LIN37, SNORD95, ANGPTL6, U2AF1L4, TRIM7, TBC1D17, TUBB, PSENEN, NOXO1, GFER, SNHG3, RCC1,
GGNBP2, JMJD8, INTS5, UQCC3, WDR6, PNKP, AKT1S1, MYO19, STUB1, MDC1, ERF, PER1, KRT7-AS, RPS11, IGFLR1, LBHD1, SNORD118, GANAB, KRT86, CBARP, VAMP2, RN7SL353P, TMEM107, TMEM88, PIH1D1,
MIR6883, ALDH16A1, RHBDL1, WDR97, RNU7-1, WDR24, SHARPIN, RACK1, CTSW, C12orf57, SNORD35B, PTPN6, PIGW, PFDN6, WDR46, PTOV1-AS2, MIR6834, MIR6873, CYB5D1, FBXL18, LINC01730, GPAA1, RHOT2, UBXN1, SNHG1,
SLC3A2, SNORD25, SNORA52, SNORD26, SNORD27, SNORD28, SNORD30, SNORD22, HSPB6, PROSER3, MIR4750, SYNGR3, ADISSP, JUNB, B3GALT4, UBC, GP1BA, CKS1B, SHC1, MIR5188, HSP90AB1, MIR4258, LINC01962, MIR6847, ACTG1,
MIR5684, SERPINE1, PROCA1, MIR4749, HFE, EFEMP2, BHLHE40-AS1, FLAD1, KRT7, EXOSC4, BHLHE40, PIDD1, MIR150, RAD23A, RPLP2, MIR4738, RGL2, UNK, RNU1-108P, SNORD82, WDR74, RNU2-2, PTBP1, MIR4647, ZFHX2,
THTPA, EML3, ROM1, SNORD20, AP1G2, B3GAT3, KAZALD1, SNORA75, H3-3B, FSCN2, EGR1, MIR4745, HCG14, MIR6515, RNU6-384P, FBXL16, RNU1-52P, CD74, PTOV1-AS1, RNVU1-34, BORCS6, CALR, PYGO2, VPS52, RPS18,
LENEP, C11orf68, TUT1, DRAP1, CIC, ZCWPW1, MEPCE, TRAF4, MIR200CHG, MTA2, SLC35B2, PTOV1, MIR3187, MIR200C, WDR90, EEF1G, BBC3, OR2B2, PPP1R35, MIR658, MIR141, FBXL19, FBXL19-AS1, EFNA2, HES7,
SETD1A, ATF4, EMD, IGFBP4, ZFP36L1, ANAPC11, ORAI3, MIR3190, MFSD11, MIR636, ZBTB7B, ATXN2L, MDC1-AS1, NACC1, JPH4, SRSF2, SPAG7, FARSA, ZFP91, ALYREF, ZFP91-CNTF, MIR659, USP9X, TRMT1, LPXN,
ZNF394, RHOF, TMEM102, ZKSCAN5, CFL1, FGF11, METRN, ZDHHC5, NUTF2, RPL18, SPHK2, LRRN4CL, EIF3L, RPL10, LINC01089, MIR6737, PHF23, CBX3, ALOXE3, CENPT, SETD1B, ZNF789, DYNLT4, ANKRD54, SNORD2,
SLC17A7, HNRNPA2B1, METTL23, THAP11, JMJD6, STX5, RNU2-62P, BTBD19, PRDX2, FLNA, CDK12, NRL, GABARAP, DCAF11, IKBKG, SACK1E, MIR1248, SNORA81, DVL2, EIF4A2, LRRC14, RECQL4, SNORA63, DDIT4-AS1, PBXIP1,
SNORA4, SCARNA12, FCGRT, G6PD, CREB3L4, GBA1, HIGD2A, MED1, MRPL53, NOP16, LRRC25, DDIT4, SCAMP3, ZNF34, GALR3, LRRC24, CRTC2, MIR6747, PLK3, MIR3189, HEXIM1, SLC39A1, ACTRT3, ENTREP3, MIR6864,
FARSA-AS1, AP5S1, RNU4-2, CYP24A1, TERC, CHMP2A, RNU4-1, VPS9D1, RPL41, HM13-AS1, ZC3H10, ZNF276, ESYT1, MIR6850, MOGS, MIR6865, SNORD88B, TP53, SNORA70, RPL8, SNORD88A, YOD1, TEX14, PPOX, RN7SL395P,
SSBP4, SLC38A2, UBE2M, RAD51C, LINC01836, MZF1-AS1, FTL, C8orf82, MYNN, MUS81, MIR6807, GCAT, ATP5MF, POLD4, CCDC9, ATP5MF-PTCD1, SLC7A5, PTCD1, RNU1-2, EIF2B4, SNX17, SPEM2, WRAP53, MAFK, ANTKMT,
USP21, MIR6797, MCRIP2, SCO2, RPL7A, MED22, MSRB1, CHRNB1, TRIM52, HCG20, TRIM52-AS1, METTL26, EIF4A1, H1-0, RNU6-927P, TTC31, CHMP4A, MINCR, SNORD88C, RPS19, SNORD24, NDUFA7, KMT2B, RPS28, CCDC142,
SNORA48, ZCCHC3, SNORD36B, RN7SKP239, TUBB4B, MLLT6, SNRPA, SNORD36A, WBP1, SMARCD2, SLC33A2, GALK1, CIMIP2A, RNU5D-1, ZNF219, SNORD36C, COQ8B, IRF2BPL, ITPKC, SMYD5, PHB2, GTF3C2, TMEM253, TSSK4, PA2G4,
SNORD10, SNORA65, EMG1, MIR4734, ACTMAP, DDX3X, SPEM1, RPL12, LRSAM1, C19orf48P, COASY, YPEL4, STPG3, SNORA67, TPI1, TRIM28, NFKBIE, LRRC23, AHNAK, RNU5E-6P, GADD45GIP1, UBALD1, TRNP1, MGRN1, LINC02288,
MDP1, STPG3-AS1, RN7SL525P, MIR661, CLCF1, CLIC1, DFFA, CD79A, C20orf96, NELFB, SPACA4, LAMA5, HEXIM2, PEX14, MSH5, BAX, AP2S1, MSH5-SAPCD1, UFC1, CD68, SNORD37, TM9SF1, ZSCAN16-AS1, MIR1271, MIR4726,
CLP1, ZNF513, MZF1, PLPPR3, RPS19BP1, ACP4, ICMT, RNU5E-4P, ELP5, ICMT-DT, RNU5E-1, BCL7C, INO80B-WBP1, RNU5F-1, ZNF384, MIR155, VPS9D1-AS1, INO80B, CTF1, PPP1R15A, ARL10, CCR7, HUWE1, MIR762, TYMP,
LINC01623, AURKB, PPP1R27, CCDC106, SRRT, CAPNS1, BKGD, STAT1, THOC6, ZNF517, ATN1, CLDN6, RNASEH2A, CISD3, DDAH2, PCBP2, RNVU1-6, HCFC1R1, PLD2, NRM, CTDNEP1, POLR2E, ZNF79, DHPS, KIAA1191,
ARID1A, LINC01719, FANCG, GPR137, RPS9, RNA5SP440, TNFRSF12A, MIR324, DAPK3, ZNF580, ZNF581, H1-10-AS1, SLX4IP, MKKS, MAK16, EEF2, WDR81, STK40, H1-10, RNU6-118P, HDAC10, MTFR1L, ANKRD40, RNU6-930P, TGFBI,
SURF2, BEST4, MIR22HG, MLX, SURF1, JTB, WFIKKN1, HNRNPK, RMI1, PPP1R18, HSD17B1, IPO4, ARHGEF1, STX1A, ZBTB45, RN7SL265P, BICDL3P, ZKSCAN8, MIR22, CD320, RNU5A-1, ZNF696, TMEM277P, DAZAP1, PARP16,
KIF2C, SENP3-EIF4A1, MIR4721, ABHD11, SLC25A6, RNU5B-1, GAMT, LSM10, SFXN3, MCRIP1, SPATA2L, PDZD7, CIMAP1B, U2AF2, EDC4, MPDU1, ZNF784, SNORD83A, GAPDH, SHFL, SNORD83B, SURF6, RPL23, SIRT4, LINC00106,
SNORD43, SNORA21, FITM1, SNORD13, SCAF1, AP1S1, TTI2, IRF4, TUBGCP6, SENP3, NLGN2, RAB1B, MAZ, MIR6875, AZU1, CLDN9, DBP, SNORA40, PLCD3, HAGHL, CCDC78, COPS6, GPT, YY1, LUC7L3,
MALINC1, PURA, SETD5, PLEKHA4, RPL3, TUFM, ASMTL-AS1, SNORA21B, USP5, TRIP6, CDCA3, PAXBP1, TMEM256, SH2B1, FRMD8, TMEM256-PLSCR3, EPCIP-AS1, BCL2L12, MIR1304, SNORA18, SNORD5, ZNF526, MIR5695, TFAP4, ACBD4,
HCN3, ZNF629, SCRIB, TMEM151B, ZNF512B, SNORA8, ZNF865, FBXW9, FTH1, PIGO, IRF3, DEDD2, TOPORS, TLCD2, DNAJB4, SNORA1, RRAS, TRIM27, FUBP1, GIPC2, GADD45B, SNORD6, MIR25, HES1, EEF1D,
DENND4B, MIR93, LAMA5-AS1, SNORA32, MIR106B, PPP4R3B, DLG4, THUMPD3-AS1, SNORA25, CHST12, ZNHIT2, CLK2, PSPH, CCT6A, GLI4, RN7SL15P, TZMP1, RNU6-1105P, ITGA3, MYC, EHD1, ALDOA, ZNF345, OPLAH, POLR2I,
MIR23A, ZNF790, PFKFB2, TIGD5, HES3, MIR27A, PRRT2, PCBP2-OT1, FIZ1, ZNF598, PPCDC, TAPBP, MIR4284, MIR24-2, PUF60, TM7SF2, ZNF3, GDF15, DUS1L, SYCE2, LINC01775, NPW, PYCR3, NXF1, ZNF524,
SLC25A22, FUS, MRPS18B, DEF8, B4GALT3, SLC34A3, ATP5MC1, NCAPH2, LY6G6C, SNORA3A, SNORA3B, SOX12, RPL10A, GPX4, TENT5B, IRF2BP2, MYL6B, VCP, H4C15, ANXA2R, ZNF500, RPL26, CASC11, TBCB, C1orf116,
RPL27A, TLCD3B, PPP1R10, PSME1, PSD, LMF2, CDC42BPG, CCND1, SNORA22B, WDR73, PMVK, FAAP100, NPB, MAP1LC3B, NOTO, RPL22, KPNA2, PTMA, SNHG19, SNORD60, MIR937, CSDE1, TRAF7, TGFB1, MRPL12,
RXRB, ZBTB6, BANP, MIR155HG, MIR7111, AP4M1, THBS3, MRPS7, MTX1, TNFRSF1A, P4HTM, SNHG29, FBXL15, SLC39A7, GGA3, PANO1, HSD17B8, GFUS, SMG9, ZNF503, SNORD49B, TNFSF13, TMEM91, MIR92B, NDUFB6,
FBXO31, MCM7, S100A5, SNORD49A, STK16, GLB1L, RC3H2, WDR83OS, RNU4-27P, MYL6, PSMB6, ZNF503-AS2, MIR7-1, PLCB3, MRPL49, ARHGAP33, MIR219A1, S100A3, MUC1, BAHCC1, AP5Z1, RNU2-4P, RAB13, FAU, MIR4754,
SNORD65, NUCLEOLIN, RING1, RNU6-252P, MPIG6B, S100A6, PRMT1, RNF225, MINK1, MUTYH, TOE1, MIR1244-1, RNY4P10, MXRA7, RPS5, CHAF1A, S100A4, SPMAP1, SNORD38A, MIR6786, DHRS2, CUEDC2, SMG7, ERRFI1, SMG7-AS1,
RPL17, SAP25, LINC02166, LMNB2, RPL17-C18orf32, OSGEP, TMSB10, APEX1, TRABD2A, CENPBD1P, SNORD58B, RN7SL391P, SNORA15, SNORD58A, RNF224, CCNL2, SNX33, ACADVL, SH3GL1, KRABD2, MIF4GD, SNORD46, VIM-AS1, SNORD58C, HCN2,
RNF207, NPM1, VIM, SNORD41, KLC2, SAMD10, PSMC3IP, TSEN34, PAGR1, SNORD55, LYL1, PRR7-AS1, MIR1539, MBOAT7, ARPC1B, SV2A, MIR6514, C18orf32, MIR3188, JUND, NMB, SYNGR2, DIDO1, GID8, IMP3,
THAP1, MAT2A, MAPK12, LINC00324, CDK5, TMEM223, MIR3912, GAS5-AS1, TMEM44-AS1, SSU72, UBR3, BEST2, ZNF771, PRR7, LINC02298, PPP1R14B, RPS8, SNRPG, RN7SL219P, MIR192, METTL5, RFNG, SEPTIN1, PIANP, BAD,
RNU6-195P, QRICH1, NAGLU, LASP1, ZSCAN16, TUBA4B, TLE3, NANOS3, MRPS14, MIR194-2, PRPF6, MIR6748, ATAT1, TMEM179B, ZNF225, MIR130A, GPS1, SNHG7, SNORA17A, MAD2L1BP, ZNF837, SUMF2, CHMP6, RSRC2, OVOL3,
EMC9, MBTPS1, MIR4740, PCGF2, LINC02560, POLDIP3, SLC4A2, RNU12, KNTC1, CELF1, LINC00910, PTPMT1, GTPBP2, HJV, CYSRT1, NDUFS3, AURKAIP1, TSPYL1, LY6G6D, ADRM1, KCTD2, RBM39, EFNB3, RPS29, PLEKHH3,
RNU6-97P, RNU6-362P, FTSJ3, PRADC1, MIR221, TAFAZZIN, SOCS3, PRR13, ZNF584, ZWILCH, CCT7, LINC02453, ODAD1, TIMM22, MIR4653, WDR83, RN7SL657P, UBE2Z, MAN2B1, INAFM1, ARL16, ID2, LRR1, MIR222, UFSP1,
RNU7-18P, STOML2, RNF121, SNORD18A, TMEM184A, CCAR2, LY6G6E, ZBTB22, MIR637, SNORD16, MIR589, PPP4C, RPS15, PXMP2, POLE, MIR4758, SNORD18B, HGS, ID2-AS1, EMP3, SOX15, SMDT1, SNORD18C, DAND5, POFUT3,
FASTK, PEX11B, NDUFS7, ZNF213-AS1, ANKZF1, BSG, ATG9A, CNIH2, TMPO, RPS15A, ENO2, TSPOAP1, PPM1G, RPS27, MIEF1, UPF3A, TM4SF1-AS1, MRPL20, TM4SF1, RARA, SMC4, DNASE1L1, MIR142, MRPL58, CNTNAP1,
MIR7703, TERF2, FADD, LZIC, TAF13, NMNAT1, SNAPC5, LINC00592, ACTB, C10orf143, GNG3, IFT80, LINC02874, DNAJA3, PXN, IQCH-AS1, ZBTB37, CORO7, POLR2B, QNG1, TMPO-AS1, DHX16, DSE, UCKL1, CACYBP,
GPN3, FAM216A, TSPYL4, SRSF10, CCN1, CLPX, DCAF1, SNHG16, GRWD1, TFRC, DCXR, C15orf61, NOA1, FBXO24, GTF2A1, RNF208, USP53, KANK3, CNPY2, LIX1L-AS1, SNRNP70, SNORA24B, MIR4512, MOB4, RNU6ATAC27P,
RN7SL499P, SPSB2, ZNF566, CCR10, PGAM5, ANXA2, ZDHHC4, METTL1, MIR194-2HG, RBM8A, EEF1AKMT3, MIR146B, ZNF224, GAS5, ABALON, SLC25A45, VTRNA2-1, EIF1, PIP4P1, FKBP2, LRCH4, SNORD1C, SNORA80C, PRPF19, TSPOAP1-AS1,
MVP, GPR132, AMDHD2, TMEM190, WRAP73, TP73, MIR4470, PRR14L, TMEM238, PSMB3, RFC4, RN7SL215P, C8orf58, ASPH, B9D2, MIR6890, RPL28, MIR4736, RNASEH2C, KCNJ14, TMUB1, ZBTB42, PKM, ZNF579, HSPD1,
KRTCAP2, CYTH2, HM13, GTF3C2-AS1, CDK10, FN3KRP, TRIM46, ZBED11, FBXL5, FOXK2, IL11, HSPE1-MOB4, HSPE1, CYP27B1, DEPDC5, LBX2-AS1, MIR4492, PSMC5, DIPK1B, SCARNA9, DDAH1, FCSK, ATF6, EP400, PCID2,
RNU6-993P, CDC20, CGRRF1, ALDH3B1, TMEM167B, CHUK, SNORD13P1, LY6G6F, CAMK2D, TIMM50, IREB2, RMDN2, CUL4A, NAPRT, ATG16L2, H2BC26, EPN1, DBN1, LINC02205, RNU11, H2AC25, CLDN7, TRPV2, RNF31, TMSB4X,
IQCN, LBX2, RNU6-23P, RNU5E-10P, TMEM143, MIR29B1, MIR6845, MIR6751, SLC15A4, INTS15, IFFO1, FAM3A, SYNGR4, B2M, SREBF1, PCK2, KIF22, PATL2, CORT, BSCL2, ATP6V0C, TNPO2, THAP7-AS1, THAP7, MIR5088,
RAC3, KCNK4, PSME2, MIR6805, COPS3, ST3GAL2, MIR1908, SNORD1B, ARF3, AGAP3, AGBL5-AS1, ZNF260, BCL2L1, ATP6V1H, TMEM109, ARL6IP1, BCL3, TMEM250, ABCB6, RPS21, SBNO1, MIR8072, TTC32, MIR29A, TNS4,
RPS7, H4C16, MATR3, MIR4727, RN7SKP269, NDUFS8, MIR6732, SIL1, ZMAT2, ZBTB32, CALM1, UCKL1-AS1, CNP, BICDL2, MIR4666A, ABHD16A, RNU6-307P, DUSP15, SNORD1A, NHERF2, RSPH9, RNVU1-22, KBTBD4, CWC25, GALE,
TTLL9, CAMK2G, COL11A2, HARS1, RTKN, HARS2, TIMCC, KIAA2013, RPL36AL, MIR935, DRC4, PHETA2, CHCHD1, TRAPPC2B, WRNIP1, TAF12-DT, ZNF547, RN7SL573P, YIPF3, MGAT2, CEP95, RN7SL652P, TAF12, DBNDD1, NUDC,
GPN2, GPATCH3, ZNF783, MOB1A, ECHS1, SYP, PKLR, NEDD8-MDP1, APRT, SYP-AS1, RNU6-866P, GMPR2, TNRC18, MIR5047, NEDD8, SMARCA5, TRA2A, CYB5B, C6orf136, GREP1, TRNAU1AP, CORO7-PAM16, MIR3064, MAPK11, NANP,
SF1, MICOS10, NBL1
